Organism: Homo sapiens
Source: Rat Genome Database disease ontology annotations
Evidence codes: EXP inferred from experiment; ISO sequence orthology

Genes annotated directly (7):
- CXCR4 (C-X-C motif chemokine receptor 4): ISO PMID:28108674; ISO PMID:28638088
- TMPRSS2 (transmembrane serine protease 2): EXP from CTD PMID:25734995
- JAK2 (Janus kinase 2): treatment, ISO PMID:30027795
- DLG4 (discs large MAGUK scaffold protein 4): ameliorates, ISO PMID:26738857
- SLIT2 (slit guidance ligand 2): ameliorates, ISO PMID:26738857
- PIK3CG (phosphatidylinositol-4,5-bisphosphate 3-kinase catalytic subunit gamma): ISO PMID:25919859
- ROBO1 (roundabout guidance receptor 1): exacerbates, ISO PMID:26738857

Disease: Cancer Pain
Pain that may be caused by or related to cellular, tissue, and systemic changes that occur during NEOPLASM growth, tissue invasion, and METASTASIS.
Identifier: DOID:9008104
Synonyms: Cancer Associated Pain; Cancer-Associated Pains; Cancer Pains; Cancer Related Pain; Cancer-Related Pains; Neoplasm Associated Pain
Parent terms: is a Pain
